Organism: Homo sapiens
Source: Probes & Drugs

Targets (4):
- CYP1A2 (cytochrome P450 family 1 subfamily A member 2): biochemical pActivity 5.4
- CYP3A4 (cytochrome P450 family 3 subfamily A member 4): biochemical pActivity 5.3
- CYP2D6 (cytochrome P450 family 2 subfamily D member 6 (gene/pseudogene)): biochemical pActivity 5.8
- LEF: biochemical pActivity 6.3

Compound: WAY-658262-A
